Organism: Mus musculus
Source: MSigDB 2026.2.Mm, GO biological process

Members (57):
Tor1b Vps4a Cdc25a Chmp3 Ankle2 Reep3 Sun2 Emd Chmp5 Lemd2 Tardbp Plk1 Chmp1a Banf1 Icmt Chmp7 Ndel1 Dctn1 Tor1a Nup93 Cdan1 Lmnb1 Tmem170 Vps4b Nup155
Chmp4c Zmpste24 Atr Chmp1b Pafah1b1 Lmnb2 Fnta Lmna Tmem43 Parp11 Syne2 Chmp2b Chmp4b Chmp2a Spast Lemd3 Akap8l Des Brox Dmpk Chmp6 Ctdnep1 Tor1aip1 Reep4 Padi4
Chek1 Nemp1 Sun1 Tmem201 Cdk1 Wee1 Gper1

Gene list: GOBP_NUCLEAR_ENVELOPE_ORGANIZATION
nuclear envelope organization
Exact source: GO:0006998
